Set: SPINDLE POLE
Species: Homo sapiens
Database: Enrichr library COMPARTMENTS Curated 2025
Set type: proteins located in a subcellular compartment
Resource: https://compartments.jensenlab.org/Search

Genes (127):
AAAS, ALMS1, ALPK1, ANKRD53, ARHGEF7, ASPM, AUNIP, AURKA, BCCIP, BEX4, BIRC6, BOD1, CALM1, CALM2, CALM3, CCNB1, CDC14A, CDC14C, CDC25B, CDC6, CDK5RAP2, CENPF, CEP104, CEP128, CEP19,
CEP44, CEP63, CEP85, CEP89, CEP95, CETN1, CFAP53, CKAP2, CKAP5, CSAG1, CSPP1, CTDP1, CUL3, DCTN1, DDX11, DLGAP5, DSN1, DYNC1I1, DYNC1LI1, EFHC1, FAM110A, FAM161A, FBF1, GIT1, GOLGA2,
GPSM2, HSF1, IKBKG, INPPL1, KANSL1, KASH5, KAT5, KATNA1, KATNAL1, KATNAL2, KATNB1, KATNBL1, KIF15, KIF20B, KIF2A, KLHL21, KLHL22, KNTC1, LATS1, LATS2, MAD2L1, MAP10, MAPKBP1, MAPRE1, MIS12,
MISP, MTCL1, NDE1, NEDD1, NEDD9, NEK6, NIN, NPM1, NUMA1, NUP62, OR2A4, PKP4, PLK1, PLK2, PLK3, PMEPA1, PMF1-BGLAP, POC1A, POC1B, PSRC1, RAB11A, RASSF1, RGS14, RMDN1, RMDN2,
RMDN3, RNASE7, SACK1D, SBDS, SGO1, SMC1A, SMC3, SPAG5, SPAST, SPATA17, SPDL1, SPOUT1, STAG2, TBCCD1, TNKS, TOPORS, TPT1, TUBG1, TUBGCP3, UMOD, UNC119, VPS4A, VPS4B, WDR62, YPEL5,
ZNF367, ZW10
